Set: skin dimples
Species: Homo sapiens
Database: Harmonizome dataset HPO Gene-Disease Associations
Description: Skin dimples are cutaneous indentations that are the result of tethering of the skin to underlying structures (bone) causing an indentation. (Human Phenotype Ontology, HP_0010781)
Link: http://compbio.charite.de/hpoweb/showterm?id=HP:0010781
Set type: phenotype
Association: gene-phenotype associations by mapping disease genes to disease phenotypes
Measurement: association by data aggregation

Genes (47):
- BAZ1B (bromodomain adjacent to zinc finger domain 1B)
- KANSL1 (KAT8 regulatory NSL complex subunit 1)
- SHANK3 (SH3 and multiple ankyrin repeat domains 3)
- KMT2A (lysine methyltransferase 2A)
- COX7B (cytochrome c oxidase subunit 7B)
- HCCS (holocytochrome c synthase)
- NSUN2 (NOP2/Sun RNA methyltransferase 2)
- HOXA13 (homeobox A13)
- LIMK1 (LIM domain kinase 1)
- GTF2I (general transcription factor IIi)
- CRBN (cereblon)
- ANK1 (ankyrin 1)
- ROR2 (ROR family WNT receptor 2)
- KCNK9 (potassium two pore domain channel subfamily K member 9)
- LETM1 (leucine zipper and EF-hand containing transmembrane protein 1)
- BLM (BLM RecQ like helicase)
- LIFR (LIF receptor subunit alpha)
- CHL1 (cell adhesion molecule L1 like)
- ASXL1 (ASXL transcriptional regulator 1)
- NSD2 (nuclear receptor binding SET domain protein 2)
- RAB23 (RAB23, member RAS oncogene family)
- TMCO1 (transmembrane and coiled-coil domains 1)
- ALPL (alkaline phosphatase, biomineralization associated)
- ELN (elastin)
- DCHS1 (dachsous cadherin-related 1)
- WNT5A (Wnt family member 5A)
- RFC2 (replication factor C subunit 2)
- LIG4 (DNA ligase 4)
- DEAF1 (DEAF1 transcription factor)
- RMRP (RNA component of mitochondrial RNA processing endoribonuclease)
- YWHAE (tyrosine 3-monooxygenase/tryptophan 5-monooxygenase activation protein epsilon)
- MASP1 (MBL associated serine protease 1)
- PAFAH1B1 (platelet activating factor acetylhydrolase 1b regulatory subunit 1)
- TBX2 (T-box transcription factor 2)
- FAT4 (FAT atypical cadherin 4)
- MED12 (mediator complex subunit 12)
- CNTN4 (contactin 4)
- NELFA (negative elongation factor complex member A)
- CLIP2 (CAP-Gly domain containing linker protein 2)
- HIC1 (HIC ZBTB transcriptional repressor 1)
- CD96 (CD96 molecule)
- TBX4 (T-box transcription factor 4)
- TBL2 (transducin beta like 2)
- GTF2IRD1 (GTF2I repeat domain containing 1)
- B9D2 (B9 domain containing 2)
- B3GLCT (beta 3-glucosyltransferase)
- DPAGT1 (dolichyl-phosphate N-acetylglucosaminephosphotransferase 1)
